Sox13 (SRY (sex determining region Y)-box 13)
Mus musculus, TFLink, small- and large-scale evidence

Targets (55):
Larp1b, Arid4a, Abcd3, Igfbp2, Rad52, Pex5, Atrn, Setd2, Ech1, Wnt7b, Slc11a1, Sez6, Palb2, Pnkd, Ttc39d, Lats2, Zap70, Tomm20l, Rnf114, Urgcp, Bag6, Dph2, Pag1, Chst2, Upk1b,
Slc25a41, Zbtb18, Ttc16, Ldlrad1, Rnf44, Zdhhc7, Lrrc56, Cfap20dc, Sema4f, Arl8a, Cdc73, Pidd1, Ppil6, Adamtsl3, Fdx1, Hras, Dctn5, Scube2, Apbb1ip, Tmem123, Stat5b, Rasgef1c, Ulk2, Cops7a, Tafa5,
Ss18, Csnk1d, Smpd2, Ezr, Hk1
